GO term: Golgi cisterna membrane
Species: Caenorhabditis elegans
Database: Gene Ontology annotations
Description: The lipid bilayer surrounding any of the thin, flattened compartments that form the central portion of the Golgi complex.
Identifier: GO:0032580
Synonyms: Golgi apparatus cisterna membrane; Golgi stack membrane
Parent terms: is a organelle membrane; part of Golgi cisterna
Child terms with annotated genes: Golgi cis cisterna membrane (2); Golgi medial cisterna membrane (1); Golgi trans cisterna membrane (2)
Aspect: cellular component
Evidence codes: IBA biological aspect of ancestor; IDA direct assay; IEA electronic annotation

Genes annotated directly (1):
- pst-1 (Adenosine 3'-phospho 5'-phosphosulfate transporter 1): located in, IDA PMID:20529843

Genes annotated directly: located in, IEA (17):
slc-30A5, svh-11, sar-1, sqv-1, fut-2, fut-1, fut-5, mob-4, F08A8.5, B0205.4, mig-22, sqv-5, lin-10, galt-1, fut-6, fut-3, fut-8

Genes annotated directly: is active in, IBA (4):
gphr-2 F11A10.6 golg-2 gphr-1

Further genes annotated to more specific terms (3):
pst-2 rab-11.1 rei-1
